Organism: Macaca mulatta
Source: Gene Ontology annotations
Aspect: cellular component
Evidence codes: IBA biological aspect of ancestor; IEA electronic annotation

Genes annotated directly (2):
- EPS15 (epidermal growth factor receptor pathway substrate 15): part of, IBA; IEA
- EPS15L1 (epidermal growth factor receptor pathway substrate 15 like 1): part of, IEA; IBA

Genes annotated directly: part of, IEA (5):
CLTA, CLTB, CLTC, CLTCL1, PICALM

Further genes annotated to more specific terms (8):
AP2A1, AP2A2, AP2B1, AP2M1, AP2S1, SLC18A3, STON2, TBC1D5

GO term: clathrin coat of coated pit
The coat found on coated pits and the coated vesicles derived from coated pits; comprises clathrin and the AP-2 adaptor complex.
Identifier: GO:0030132
Parent terms: is a clathrin coat; is a plasma membrane protein complex; part of clathrin-coated pit
Child terms with annotated genes: AP-2 adaptor complex (9)
